Disease: autoimmune interstitial lung, joint, and kidney disease
Species: Drosophila melanogaster
Database: Alliance of Genome Resources disease annotations
Description: An autoimmune disease that is characterized by interstitial lung disease, inflammatory arthritis, and immune complex-mediated renal disease and that has material basis in heterozygous mutation in the COPA gene on chromosome 1q23.
Identifier: DOID:0081242
Synonyms: AILJK; autoimmune interstitial lung disease-arthritis syndrome; autoinflammation and autoimmunity, systemic with immune dysregulation; COPA-RELATED CONDITION; COPA syndrome
Parent terms: is a autosomal dominant disease; is a interstitial lung disease; is a autoimmune disease; is a kidney disease; is a primary immunodeficiency disease; is a arthritis
Evidence codes: IEA electronic annotation

Associated genes (1):
- alphaCOP (Coat Protein (coatomer) alpha): implicated via orthology, IEA based on COPA (Hsa), Copa (Mmu)
